microRNA: hsa-miR-130a
Species: Homo sapiens
Database: miRecords validated targets

Validated targets (6):
- DDX6 (DEAD-box helicase 6): PMID 21486751
- MAFB (MAF bZIP transcription factor B): PMID 16549775
- CSF1 (colony stimulating factor 1): PMID 14697198, 18823650
- ATXN1 (ataxin 1): PMID 18758459
- MEOX2 (mesenchyme homeobox 2): PMID 17957028
- HOXA5 (homeobox A5): PMID 17957028
